Severe congenital neutropenia autosomal dominant
Homo sapiens, Enrichr library Rare Diseases GeneRIF ARCHS4 Predictions

Set type: genes associated with a disease
Resource: https://www.ncbi.nlm.nih.gov/gene/about-generif

Genes (200):
RNF166, RP4-669L17.8, FGD3, YPEL3, RASSF5, CFP, PROK2, MOB3A, FCGR3B, PTAFR, CEACAM3, RARA, RELT, FRAT2, FMNL1, TYMP, FAM157A, NCF4, PSTPIP1, ZYX, RIN3, CLEC4E, RHOG, VASP, VNN2,
STXBP2, TLR8, AP5B1, CSF2RB, HCK, EVI2B, SAP25, TNFRSF1B, ARHGAP30, TYK2, SELPLG, S100A9, SH3BP1, GPSM3, IL17RA, MMP25, GRK6, HLA-B, TNFRSF14, LILRA1, ICAM3, HK3, GMIP, NCF1, OSCAR,
FRAT1, ADGRE3, RGS14, OAZ1, PARVG, THEMIS2, HLA-E, HLA-C, NFAM1, LSP1, ALOX5, C19orf38, SIPA1, HCLS1, CSK, COTL1, ARHGAP27, PTPN6, TRAPPC14, TFEB, RAC2, NCF1C, SBNO2, ARHGAP45, SIRPB1,
CYTH4, RNF149, TREML2, CHST15, LRRC25, PLEKHO2, XPO6, ARHGAP4, SLC11A1, LILRA2, TLR2, IMPDH1, RP11-34P13.15, NOD2, LILRB3, ZDHHC18, LAPTM5, PRAM1, GLIPR2, LCP1, ADAM8, HCG27, ARRB2, GNAI2, UNC93B1,
CTDSP1, SIGLEC14, CYBC1, PPM1M, WAS, CPPED1, PLBD1, STK40, SLC12A9, TNFRSF10C, OXER1, CXCR1, NBEAL2, CD300LB, DOK3, ARAP1, SECTM1, CLEC7A, TLR9, AQP9, CYBA, CCDC88B, DHX34, ABCA7, TREM1,
PIK3CD, LYN, RP11-120K18.3, MNDA, HLA-A, FFAR2, CDC42SE1, RASGRP4, PILRA, NCF2, LRCH4, CORO1A, DPEP2, APOBR, LILRA6, C5AR1, TGFB1, FKBP8, PPP1R18, NADK, CCR3, AKNA, SHKBP1, PIK3R5, SMAP2,
ARHGEF1, ADGRG3, R3HDM4, RP11-206L10.2, IL6R, BCL6, CXCR2, ABTB1, ATG16L2, JAML, STAT6, PLCB2, SIRPB2, RASGRP2, FPR2, DENND3, SPI1, NCF1B, FPR1, APOBEC3A, AGTRAP, APBB1IP, ARHGAP9, HRH2, P2RY13,
GRK2, UNC13D, ADGRE5, ITGAX, GLT1D1, SIGLEC9, FLOT2, LLNLF-173C4.2, EFHD2, AC018755.18, FUT7, EHBP1L1, VSIR, SIGLEC5, RPS6KA1, DYSF, CNPY3, IFITM2, PRKCD, FGR, LILRB2, MSRB1, MXD1, LITAF, MYO1F
